Organism: Homo sapiens
Source: MSigDB 2026.2.Hs, GO biological process

Members (7):
WDPCP DOCK7 SEPTIN12 ANLN MYO6 RTKN LRCH3

Gene set: GOBP_SEPTIN_CYTOSKELETON_ORGANIZATION
septin cytoskeleton organization
Exact source: GO:0032185
